intestine large
Mus musculus, Enrichr library Mouse Gene Atlas

Set type: genes expressed above or below average in a tissue or tissue sample
Resource: http://biogps.org/downloads/

Genes (374):
1810065E05Rik, 2200002D01Rik, 4930447F24Rik, 4930588G05Rik, 5430427M07Rik, 9130017K11Rik, 9130221L21Rik, 9430051O21Rik, 9530018H14Rik, Abcb1a, Abcc10, Adamdec1, Agr2, Ahcyl2, AI853106, Ankhd1, Anks4b, Ap1m2, Aqp4, Aqp8, Arhgef16, Arhgef38, Arrdc4, Atoh1, Atp10b,
Atp12a, Atp2a3, Atp2c2, Atp8b1, AW107722, B3galt5, B3gnt3, B3gnt6, B3gnt7, B4galnt2, B4galt4, BC016579, BC030870, Bcas1, Bcl2l14, Bmp8b, Bnip5, Bspry, C030013C21Rik, C030026M15Rik, C1galt1, C1galt1c1, C85328, Ca1, Ca4,
Cant1, Capn13, Capn5, Cblc, Cbr1, Ccdc186, Ccl28, Cdc42ep5, Cdc50b, Cdh1, Cdh17, Cdhr2, Cdhr5, Cdx1, Cdx2, Ceacam1, Ceacam20, Cftr, Cgn, Cgref1, Chmp4c, Chp2, Chst4, Cib1, Cilk1,
Cisd3, Ckmt1, Clca1, CLCA4, Clca4a, Clcn2, Cldn15, Cldn23, Cldn3, Cldn7, Clmn, Clrn3, Cmpk1, Cnnm4, Crb3, Cutal, Cxadr, Cyp2c55, Cyp2d34, D630039A03Rik, D7Ertd187e, Degs2, Dmbt1, Dnmbp, Dolpp1,
Dop1b, Dpep1, Dsc2, Dsg2, Edn2, Eeig1, Elf3, Endod1, Entpd8, Epb41l4b, Epcam, Eps8l3, Erbb2, Erbb3, Erln, Ern2, Esrp1, Ethe1, Fam3b, Fam3d, Fbp2, Fcgbp, Fcsk, Ffar4, Flnb,
Foxa3, Foxd2, Fpgt, Frk, Fut2, Fut4, Gale, Galnt10, Galnt12, Galnt4, Galnt7, Gcc2, Gcnt3, Gfpt1, Gfus, Ggt6, Gipc2, Gm1123, Gm13648, Gm3336, Gm5485, Gmds, Gna14, Gne, Gnpnat1,
Golm1, Golph3l, Gpa33, Gpr15lg, Gpr20, Gprc5a, Grhl2, Grtp1, Gsdmc, Gsdmc2, Gtpbp2, Guca2a, Gucy2c, Gvin5, Hao2, Hectd3, Hepacam2, Hgfac, Hnf4a, Hoxa11os, Hoxa13, Hoxa3, Hoxaas2, Hsd11b2, Hsd3b3,
Htr4, Ids, Ihh, Ildr1, Inava, Insl5, Ipmk, Iqgap2, Isx, Itgb4, Kbtbd11, Kcne3, Kif13b, Klf3, Klf4, Klf5, Krt19, Krt20, Krt8, Krtcap3, Lad1, Lamb3, Leng9, Lgals4, Lin7c,
Llgl2, Lmna, LOC552901, Lrig3, Lrrc51, Lrrc66, Lurap1l, Ly6m, Lypd8, Mall, Maoa, Mapk13, Marveld3, Mboat1, Mdp1, Mfsd6, Mfsd6l, Mgat4b, Mgat4c, Mier1, Misp, Mlx, Mmp15, Mpst, Mptx1,
Ms4a8a, Mst1r, Muc13, Muc17, Muc2, Muc4, Mxd1, Myh14, Myo15b, Myo19, Myo1d, Myo5b, Myo7b, Naip1, Nans, Neurl1b, Nlrp6, Noxo1, Ociad2, Ocln, Paqr4, Pard3b, Pcsk7, Pde3a, Pde9a,
Pdlim1, Pdxdc1, Pgm1, Phgr1, Pigr, Pip5k1b, Pla2g10, Pla2g2f, Pld1, Plekha3, Plekha6, Plekha8, Pmm2, Ppard, Ppnr, Ppp1r14d, Prr15l, Prss30, Prss32, Pyy, Rab25, Rassf6, Rassf7, Rep15, Retnlb,
Rfk, Rhbdl2, Rnasel, Rnf186, Saa1, Sack1e, Satb2, Scamp2, Sdcbp2, Sectm1a, Sectm1b, Selenbp1, Sema4g, Serhl, Serinc2, Sgpp2, Sgsm3, Sh2d4a, Shroom3, Slc12a8, Slc13a2, Slc17a9, Slc22a23, Slc26a2, Slc26a3,
Slc35a1, Slc35a2, Slc35a3, Slc35c1, Slc35g1, Slc37a1, Slc39a9, Slc44a1, Slc44a4, Slc4a7, Slc5a8, Slc60a1, Slc6a14, Slc9a3, Slc9d1, Smagp, Smim33, Sort1, Spdef, Spink4, Spint2, Sqor, Sri, St14, St3gal3,
St6galnac6, Stard4, Stk38l, Styk1, Sult1a1, Sult1b1, Sval1, Tcf7l2, Tfcp2l1, Tff3, Tgm3, Tgoln1, Thbs4, Tjp3, Tm4sf20, Tm9sf2, Tm9sf4, Tmc4, Tmc5, Tmcc3, Tmco4, Tmem102, Tmem139, Tmem45b, Tmprss2,
Tmprss4, Tmtc2, Tnk1, Tradd, Trak1, Trib1, Trim16, Trpm4, Trpm6, Tspan1, Tspan8, Tstd1, Ttc22, Ush1c, Usp53, Vdr, Vipr1, Vsig10, W91776, Yipf1, Zan, Zdhhc13, Zfp711, Zg16
